# PMC12198892-pi-2025-0101-Supplementary-Material.pdf-14-DDIT3_DDIT3

Organism: Homo sapiens
Source: Harmonizome dataset Rummagene Transcription Factor Associations 2026
Set type: transcription factor
Association: gene-transcription factor associations from automated text-mining of biomedical literature
Measurement: association by text-mining

Genes (48):
- DDN (dendrin)
- DDOST (dolichyl-diphosphooligosaccharide--protein glycosyltransferase non-catalytic subunit)
- DDR1 (discoidin domain receptor tyrosine kinase 1)
- DDR2 (discoidin domain receptor tyrosine kinase 2)
- DDT (D-dopachrome tautomerase)
- DDX1 (DEAD-box helicase 1)
- DDX18 (DEAD-box helicase 18)
- DDX21 (DExD-box helicase 21)
- DDX27 (DEAD-box helicase 27)
- DDX39A (DExD-box helicase 39A)
- DDX42 (DEAD-box helicase 42)
- DDX47 (DEAD-box helicase 47)
- DDX5 (DEAD-box helicase 5)
- DDX6 (DEAD-box helicase 6)
- DEAF1 (DEAF1 transcription factor)
- DEFA4 (defensin alpha 4)
- DEFB4A (defensin beta 4A)
- DEGS1 (delta 4-desaturase, sphingolipid 1)
- DENND2B (DENN domain containing 2B)
- DENND4A (DENN domain containing 4A)
- DESI2 (desumoylating isopeptidase 2)
- DGCR6 (DiGeorge syndrome critical region gene 6)
- DGKB (diacylglycerol kinase beta)
- DGKG (diacylglycerol kinase gamma)
- DGUOK (deoxyguanosine kinase)
- DHCR24 (24-dehydrocholesterol reductase)
- DHCR7 (7-dehydrocholesterol reductase)
- DHFR (dihydrofolate reductase)
- DHODH (dihydroorotate dehydrogenase (quinone))
- DHRS9 (dehydrogenase/reductase 9)
- DIAPH2 (diaphanous related formin 2)
- DICER1 (dicer 1, ribonuclease III)
- DIMT1 (DIM1 rRNA methyltransferase and ribosome maturation factor)
- DIO2 (iodothyronine deiodinase 2)
- DIP2A (DIP2 acetate--CoA ligase A)
- DIPK1A (divergent protein kinase domain 1A)
- DIRAS2 (DIRAS family GTPase 2)
- DIRAS3 (DIRAS family GTPase 3)
- DKK1 (dickkopf Wnt signaling pathway inhibitor 1)
- DKK2 (dickkopf Wnt signaling pathway inhibitor 2)
- DKK4 (dickkopf Wnt signaling pathway inhibitor 4)
- DLAT (dihydrolipoamide S-acetyltransferase)
- DLD (dihydrolipoamide dehydrogenase)
- DLG1 (discs large MAGUK scaffold protein 1)
- DLG2 (discs large MAGUK scaffold protein 2)
- DLG5 (discs large MAGUK scaffold protein 5)
- DLGAP1 (DLG associated protein 1)
- DLGAP2 (DLG associated protein 2)

Study: PMC12198892
